hepatic veno-occlusive disease
Mus musculus, Alliance of Genome Resources disease annotations

A hepatic vascular disease that is characterized by obstruction of some of the small veins of the liver.

Identifier: DOID:0080177
Synonyms: hepatic veno-occlusive diseases; sinusoidal obstruction syndrome
Parent terms: is a hepatic vascular disease; is a Veno-Occlusive Disease
Child terms with annotated genes: hepatic venoocclusive disease with immunodeficiency (1)
Evidence codes: IEA electronic annotation

Associated genes (9):
- Adamts13 (ADAM metallopeptidase with thrombospondin type 1 motif 13): marker via orthology, IEA based on ADAMTS13 (Hsa)
- Gstm1 (glutathione S-transferase, mu 1): implicated via orthology, IEA based on GSTM1 (Hsa)
- Gstm2 (glutathione S-transferase, mu 2): implicated via orthology, IEA based on GSTM1 (Hsa)
- Gstm3 (glutathione S-transferase, mu 3): implicated via orthology, IEA based on GSTM1 (Hsa)
- Gstm6 (glutathione S-transferase, mu 6): implicated via orthology, IEA based on GSTM1 (Hsa)
- Hfe (homeostatic iron regulator): implicated via orthology, IEA based on HFE (Hsa)
- Hmox1 (heme oxygenase 1): implicated via orthology, IEA based on Hmox1 (Rno)
- Mmp9 (matrix metallopeptidase 9): marker via orthology, IEA based on Mmp9 (Rno)
- Mthfr (methylenetetrahydrofolate reductase): implicated via orthology, IEA based on MTHFR (Hsa)

Further genes annotated to more specific terms (1):
Sp110
